Organism: Homo sapiens
Source: Harmonizome dataset GO Biological Process Annotations 2025
Set type: biological process
Association: gene-biological process associations from curated gene annotations
Measurement: association by literature curation

Genes (12):
- AKR1B1 (aldo-keto reductase family 1 member B)
- MINDY4 (MINDY lysine 48 deubiquitinase 4)
- WNK1 (WNK lysine deficient protein kinase 1)
- YBX3 (Y-box binding protein 3)
- EPX (eosinophil peroxidase)
- NINJ1 (ninjurin 1)
- STK39 (serine/threonine kinase 39)
- OXSR1 (oxidative stress responsive kinase 1)
- ARHGEF2 (Rho/Rac guanine nucleotide exchange factor 2)
- RCSD1 (RCSD domain containing 1)
- NFAT5 (nuclear factor of activated T cells 5)
- WNK3 (WNK lysine deficient protein kinase 3)

Gene set: cellular hyperosmotic response
Any process that results in a change in state or activity of a cell (in terms of movement, secretion, enzyme production, gene expression, etc.) as a result of detection of, or exposure to, a hyperosmotic environment, i.e. an environment with a higher concentration of solutes than the organism or cell. (Gene Ontology, GO_0071474)
Link: http://amigo.geneontology.org/amigo/term/GO:0071474
